PIP5K1A
Homo sapiens, Enrichr library BioPlex 2017

Set type: proteins that physically interact with the named protein or belong to its complex
Resource: http://bioplex.hms.harvard.edu/

Genes (27):
PFDN2, GPR156, RAD21, AHCYL2, IMPDH1, CCDC97, TGFBR3, GFOD1, ZC3H18, PRKCA, KBTBD7, GPC3, PIP5K1C, KCTD17, KLHDC3, TRIM41, NRXN3, CAMK2D, STAG2, CENPB, ARIH1, DCAF5, NRP1, PIP4K2A, ARHGAP22,
ZSCAN31, RABGGTB
